Transcription factor: ZNF696 (zinc finger protein 696)
Species: Homo sapiens
Database: DoRothEA, low-confidence levels D and E
Confidence scale: A (highest, curated) to E (lowest, predicted from motifs or co-expression)

Confidence E, positive mode of regulation (266):
PYCR2, MRPL58, DCLRE1A, ZNF777, RAB21, ZC3H10, KBTBD6, PSKH1, TWNK, CCDC127, SLC38A7, PPP1R26, ZFP3, MGAT2, FITM2, ZBTB3, ZNF576, LRRC47, ABCB8, ALG1, COMMD5, TMEM186, RAVER1, ARMC5, ZNF282,
HPS6, ZSWIM3, ZNF691, MRPL35, INTS15, TARS2, ACY1, MTG2, KDM8, SURF6, TMEM203, GLYR1, NAGPA, TAB1, PRR12, C12orf43, DTYMK, ZNF768, MLYCD, CCDC137, TTLL11, TRUB2, MED18, TSFM, PRRT3,
ZNF74, STOML1, ZNF324B, FADD, ABCC10, MLEC, TIGD5, ALG12, SLC39A3, MEGF8, RPP38, DNAJC14, ASTE1, FBXL18, EEF2KMT, SMUG1, ZNF202, NSUN5, TACO1, FBXL6, PRMT6, THTPA, SCAP, C19orf25, TOR2A,
KEAP1, VMAC, CCDC142, ZNF174, TMEM223, COG8, ZBTB45, REPIN1, WDR5, ZNF668, POLR3K, HARBI1, LRRC14, RPUSD1, PEX10, B3GALT6, RTL10, DNAAF5, GEMIN5, ZNF689, TIRAP, CACTIN, TMEM129, RPUSD2, NCOA5,
HEATR6, TAF6L, ZKSCAN4, COG2, RPS6KA4, JRK, INKA1, AP5S1, MOCS3, TMEM201, METTL18, POFUT1, ZNF71, TARBP2, SH3BP5L, NAIF1, TRIM35, ZNF526, HACL2, ZFP69, RIOX1, HGH1, ZNF623, ZSCAN2, FANCF,
REXO4, TRIM65, TEX261, ZNF142, EHMT2, ALKBH4, RAD51D, ACTMAP, CENPBD1P, CCDC97, ARMC6, ARHGEF18, IRF2BP1, CPLANE2, C18orf32, GPAM, DOHH, GEMIN6, MRM1, DAGLA, TMEM250, BRF2, POLR3H, ESRRA, CHAMP1,
PELI1, GPAA1, NME6, R3HCC1, LENG9, SAC3D1, NCBP2AS2, PEX12, FAM50B, KAT14, ZNF319, SNX11, GTPBP3, MRM2, BRD3OS, KLHL12, DBR1, WIZ, PATZ1, PIP4K2B, EXO5, CNOT11, ATP13A2, MRPS34, MRPS17,
MRPL57, ZNF212, GPN2, CHERP, SLC25A15, METTL13, NUP62, ZNF835, USP19, ZSWIM1, SCRIB, TSSK6, TIMM29, WRAP73, RNF220, L3MBTL2, RIC8A, ARFRP1, UMPS, NELFB, ZNF2, LCMT2, SMG8, ZC3H4, TMEM216,
UFSP1, DPP9, TRAPPC14, DHODH, ZNF213, ZFP41, AMDHD2, VPS33A, INPP5E, UPF1, BLOC1S4, ZNF746, FAM53A, ZNF707, ZNF764, MAEA, SNX17, FBXO46, ADSL, TMEM177, HECTD3, ZC3HC1, ZNF574, SIX5, MON1A,
UTP25, WDCP, UBTF, PYGO2, DOLPP1, GATD1, CTBP1, NLRX1, MCAT, SLC61A1, BCS1L, RCE1, MRPS26, IPO13, OGG1, OXLD1, ZNF425, CHTF8, TMEM101, CYB561D1, MAZ, PARS2, SLC12A9, TFAP4, NHLRC1,
PIAS4, TBC1D13, ZNF205, FIZ1, B4GALT7, ZNF646, PIGO, SLC7A6OS, ZNF786, TIMM21, FAM217B, ZC3H7B, SPHK2, XKR8, CLBA1, ASB6
